Organism: Homo sapiens
Source: Enrichr library Rare Diseases AutoRIF Gene Lists
Set type: genes associated with a disease
Resource: https://amp.pharm.mssm.edu/geneshot/

Genes (31):
- CD4 (CD4 molecule)
- LAT (linker for activation of T cells)
- CTNNB1 (catenin beta 1)
- CD22 (CD22 molecule)
- FAS (Fas cell surface death receptor)
- GAN (gigaxonin)
- CD38 (CD38 molecule)
- BDNF (brain derived neurotrophic factor)
- CD5 (CD5 molecule)
- CD3E (CD3 epsilon subunit of T-cell receptor complex)
- CD2 (CD2 molecule)
- CD19 (CD19 molecule)
- UCHL1 (ubiquitin C-terminal hydrolase L1)
- BOLL (boule RNA binding protein)
- SLPI (secretory leukocyte peptidase inhibitor)
- BCL2 (BCL2 apoptosis regulator)
- RPL22 (ribosomal protein L22)
- CD79A (CD79a molecule)
- NODAL (nodal growth differentiation factor)
- PDLIM7 (PDZ and LIM domain 7)
- IL2 (interleukin 2)
- POMC (proopiomelanocortin)
- CD7 (CD7 molecule)
- BAD (BCL2 associated agonist of cell death)
- CD14 (CD14 molecule)
- KIT (KIT proto-oncogene, receptor tyrosine kinase)
- BID (BH3 interacting domain death agonist)
- ICAM1 (intercellular adhesion molecule 1)
- HP (haptoglobin)
- BIRC5 (baculoviral IAP repeat containing 5)
- MAL (mal, T cell differentiation protein (MAL blood group))

Gene set: Midline lethal granuloma
